REACTOME_INFECTIOUS_DISEASE
Homo sapiens, MSigDB 2026.2.Hs, Reactome pathways

Infectious disease

Exact source: R-HSA-5663205

Members (1334):
RPLP1, VPS36, GTF2F1, CDK9, PSMA5, PSTPIP1, ROCK2, LYN, PIK3C3, VAMP2, PHF21A, BCAS2, MYO10, CTDP1, IGLV7-43, WIPF1, CLDN1, IL18, IL10, GPC6, HLA-F, NCBP1, ENO1, MED4, EEF1A1,
EIF4E, HNRNPH1, UFD1, TUBB2A, FURIN, RPL7A, STING1, XRCC4, EIF4A3, YWHAQ, IGLV3-1, UVRAG, FYN, IGKV3-20, DNAJA2, KPNA1, LCK, TLR7, VPS45, IKBKE, SOS1, SH3GL2, KDM1A, NELFCD, TPR,
TUBA4A, ADCY1, IFIT2, LIG1, RPL35A, RPS15, STAT2, NCKAP1, CLEC5A, CCNK, ATL2, GTF2F2, H3C4, MED13, DYNC1I1, CAV1, RPL7, FNTB, G3BP2, SEC13, LIG4, GUCY2C, GBP6, VPS28, DYNC1H1,
VAV1, DHX38, IGKV2D-40, ACE2, CPSF6, XRCC5, EIF4G2, ATG7, HNRNPA0, H4C8, PABPN1, NFKBIA, AP2S1, SMNDC1, PRKAR1B, CBL, H2BC8, TAB2, ZDHHC8, SAR1B, IGHV3-48, GNG13, EMC4, SV2C, SCAP,
CSNK2A1, AP2A2, PRKAR2A, CSTF2, PARP4, MVB12B, NRP1, RBM10, SNRPD3, C4B, PRKX, TAF4B, P2RX7, GBP4, H2AC7, HLA-A, SUMO1, NUDT21, TAF4, IFNA16, LAMA3, RPL18A, SNRPE, HDAC2, PAK2,
RPL38, PARP10, ST6GALNAC3, WASF2, VAMP1, AGRN, P4HA1, H2AC1, MAP2K1, IGHV3-33, H4C13, RPL32, ELAVL2, SEC24A, SV2A, SYT1, CCAR1, OST4, UBAP1, NOXA1, IGLV3-21, TRIM4, RNMT, RPL26, C1S,
PSMD3, POM121, TAF2, SNRNP40, IGHV3-7, EZH2, HNRNPUL1, GTF2H5, YWHAZ, ELOB, LY96, CNBP, GNAZ, GEMIN4, IFNA17, PDCD1, GNAS, MED18, NUP93, IFNA14, STT3A, NUP85, ARIH1, IGKV1-33, POLR2G,
RANBP2, SV2B, CLU, UBR4, PPIL4, IGKV3-15, RPS14, PSMC3, CSNK1A1, PRKACG, IPO7, CX3CR1, GNB1, NUP98, IGHD, PSMB1, RHBDF2, IGHV1-2, H3C12, MED17, AP2A1, MTOR, NPIPB3, CRB3, IGKV4-1,
MED8, IRF3, CD247, GTF2H4, MAP3K7, TAF12, RPL4, AP2B1, SF3B1, CGAS, IGHG1, IL6R, FUT8, C4A, CTNNB1, IGLV2-14, PABPC1, ANO1, NUP160, NRBP1, DNAJC10, MBD3, BANF1, CHMP1A, NPM1,
TUBA1B, BUD31, NEDD4L, MAPKAP1, HNRNPF, DPEP2, IFNGR1, STAT1, ATP1A2, IGHV2-70, TAF1, GNG10, RPSA, MED11, TRAF6, RPL3, MOGS, ADCY6, PAF1, RPS10, TRIM28, H4C3, SP1, AKT3, MYH2,
IFNA4, TSG101, IGLV3-27, MERTK, JUN, CHUK, CD79B, SNRPB2, CHMP4B, ZDHHC9, AP1M1, TRAF3, H3C6, CYSLTR1, GTF2A1, IGLC2, NOS2, SRSF2, H2AC15, FCGR3A, H4C5, RBM17, GNG5, SIGMAR1, SLC25A4,
NMT2, HDAC1, MED1, SNRPB, H3C11, BCL2L1, NUP205, HSPA8, SSRP1, MGAT2, H4C2, DDX3X, ENTPD5, DUSP16, CPSF2, UBA3, CAMK2D, COL4A2, ACTB, RNPS1, RPL19, PSMC4, RPS5, SEC11A, CDH1,
GNB5, HNRNPH2, NCBP2, IMPDH1, F2, RPS6, GAS6, PTBP1, IFNGR2, GANAB, H2BC15, ATG14, MED28, SYT2, VEGFA, TLR3, SH3GL1, IGKV2-30, CCNT2, FXYD3, MAGT1, VIM, NUP133, BAG2, ANO7,
TUFM, CD8B, H2AC21, IGKV1D-16, WASL, DYNC1I2, SIKE1, H3C15, LAMB1, MAPK14, JAK1, BTRC, ARPC3, HLA-G, H4C15, JAK2, ADCY4, GBP1, IMPDH2, SNRPG, RPL21, GNAI2, IFIT3, TMEM258, TCEA1,
IGKV3D-20, MASP2, STAM, PSMA1, IGKV3-11, NUP58, RBBP4, IFIH1, TAB3, IGKV2D-30, IL6, ADRM1, TAF9, DDX5, MED31, SDC4, PTPN11, HSP90AB1, NHERF4, EFTUD2, H4C12, GATAD2A, ANO6, XRCC6, FXYD1,
EIF4A1, CAMK2G, RPL11, VPS41, TAF7, ANO3, RPL9, HLA-E, SF3B2, YWHAB, IFNA6, SMN2, RPL24, RBX1, AHCYL1, CSNK2A2, ST6GALNAC2, CORO1A, MLKL, ROCK1, SAP18, ISG15, RPL3L, IFNAR1, TAF11,
MYH9, MGAT4B, RPL34, ERCC3, COL4A1, TXN, MVB12A, CRBN, BECN1, FKBP1A, EIF2AK2, DNAJC3, SFTPD, NT5E, RPS16, PPIA, RPL15, TAOK1, CPSF3, RUNX1, SDC1, CUL5, ZDHHC2, PPIE, RPL22L1,
IGF1R, ITGB1, SRRM1, P4HA3, CALM1, UBB, RPS26, FUS, ELOA2, AQR, RPS3A, UBE2L6, PSMA2, SMAD3, NCKIPSD, H2BC9, H2AC13, CD14, NELFA, MED10, MED6, MAP2K4, VPS25, IGKV1-5, IFNA2,
GTF2A2, RPS20, RPS29, NUP88, SEC24B, CYSLTR2, H2BC17, NMT1, MET, H2BC14, CWC22, MED23, SUPT16H, KPNA3, ANO10, HSPA1A, RAN, NFE2L2, MBL2, YWHAE, MED13L, PPIL6, IGHV4-34, MRC1, IFIT1,
PSMB4, BAIAP2, HYOU1, MGAT4A, ZDHHC11, PRPF6, MTA2, FEN1, FXYD2, HMGA1, CD79A, VTN, H2AC4, H3C1, CCNH, PSMD14, DPM3, CSTF1, BRD4, SF3A1, H2AC18, CALR, CD163, MGAT1, COL4A5,
PPIB, RAE1, CTSG, VPS33A, SYMPK, BLNK, RPLP2, RTN3, ANO8, YES1, ERCC2, CLINT1, ABI2, RPL29, MED30, GSDMD, VPS18, NUP155, RAB5B, IFNA21, H2BC26, H2AC12, P4HB, HNRNPA2B1, ST3GAL4,
VPS4B, HNRNPL, MED15, RPL14, SF3B6, GBP2, MYO5A, EDEM2, VAV2, DPM2, RPS28, H3C2, GTF2H3, IGKV1D-12, RIPK1, LAMC2, VPS37D, U2AF1L4, CD209, P4HA2, COL4A4, TAF15, SAP30, TUBA3E, HNRNPM,
NUP35, STX1A, UBE2I, GNAI3, ARPC4, PLCG1, TUBAL3, VCP, C4BPB, CCR5, CWC25, FZD7, SF3B4, PCBP2, PAPOLA, PSMC2, NUP50, ELL, PSMA3, ANO9, CBX1, CDC40, NUP42, CHMP7, FKBP4,
RPL41, PRKAR2B, PRCC, PSMA7, IPO5, G3BP1, PQBP1, GNG8, CDK19, CD300A, SEC24D, RPS23, XRN1, PPIH, IRF7, RPS15A, HMG20B, SMAD4, RBM5, NUP107, SF3B5, MED19, ANO5, PTK2, TGFB1,
MAP1LC3B, CTNNBL1, ADCY7, HERC5, EIF4A2, PIK3R4, H4C1, AP1G1, TAF3, PARP16, IKBKG, RPL39, PEX19, RPL35, LAMA2, IFNA1, MAN1B1, FCGR1A, ZDHHC5, ARPC1A, RPS13, VPS37A, DYNC1LI2, LEO1, NUP153,
SRSF9, H2AC11, ARPC5, UBA7, HBEGF, PPP1CA, IGKV2D-28, RPS19, GTF2E1, GPC3, H2AC16, RPTOR, RBMX, CRNKL1, RPS8, RPL30, ABL1, UBA1, TYRO3, FXYD4, MED24, CLTC, SMN1, TBP, ATP1B2,
REST, CCNC, PCF11, LARP1, SEC23A, CANX, MED25, RPL8, PPIL3, TAF13, SRSF5, H2AC14, PARP8, GPKOW, HSPA5, MAPRE3, PSMA6, ATP1A4, GATAD2B, PTGES3, NUP54, GPC4, WBP11, GNG12, LAMA5,
PSMB3, AKT1, IGHV4-39, CLP1, TUBA4B, LTF, NMI, IGKV5-2, IL17RA, NLRP3, PPP1CC, GBP3, SUPT4H1, RNF213, IGLV2-23, STT3B, PACS1, KPNA5, HDAC3, ITGA4, CUL3, SRSF3, PRR5, SDC3, PTPN6,
RPL27A, TLR9, RNF135, GNAI1, SNAP25, CTSL, AKT2, SNRPA1, UBA6, ST3GAL1, IGHM, RPN2, H2BC7, RPS27, CBLL1, MED20, RPL36A, KPNA7, ST3GAL3, TIMD4, FNTA, VPS11, MAVS, CHD3, TLR4,
UBE2N, GEMIN7, IGHV4-59, GEMIN6, PSMD13, IGLV1-44, SUZ12, RPN1, IGHV1-46, SPCS3, DYNLT1, RTF1, ENTPD1, H4C6, CLTA, JAK3, CDK8, HBA1, LAMC1, SNRNP200, RPL37A, TUBA3D, IGLV3-19, LAMB3, ADAM17,
H2BC21, NUP62, ANTXR2, CYFIP1, RAC1, EED, ARID4B, DDX20, RNGTT, NUP210, POLR2E, MED14, RPS21, RBBP7, DOCK1, CSNK2B, PIK3R1, IGLV6-57, NUCLEOLIN, RPS2, PRPF19, SRPK1, XAB2, H2AC19, DOCK2,
UPK1A, SNRPN, PRKG2, CWC27, DHX15, CASP1, WDR33, DVL1, RELA, MAP2K6, RAB5C, POLR2B, SRRT, VPS16, NR3C1, RPL26L1, AP1S1, HNRNPC, SNRPD2, BRK1, GPC1, POM121C, MMP9, PARP6, GPS2,
NDC1, PSMD1, PCBP1, IGKV1-39, NEK2, TUBB2B, ARPC2, GNGT2, HLA-C, CALM2, GJA1, ELMO1, GRPEL1, MED29, SRC, CWC15, STX1B, POLR2C, CD4, CREB1, NCOR2, VPS37B, RPL13A, RPL36AL, ANO4,
GNB2, DPM1, HGS, RPL37, IGKV2-28, SNRPD1, WASF1, DVL2, RPLP0, IFNA5, BRMS1, TBL1XR1, RICTOR, TUBB4A, POLR2K, C3, NOD1, IGHV1-69, ITPR3, NCK1, MTA1, MED27, ATP6V1H, GRB2, IL1B,
MAPK3, TUBA3C, H4C9, EIF4G1, MEFV, CHMP6, CEBPD, PSMC5, COMT, ATP1A1, TKFC, TUBB4B, SRSF1, IGHG2, TLR6, PLRG1, NOD2, MAP1B, PDIA3, RIGI, TBL1X, HBB, C1QA, PPIG, PARP9,
RCC1, SAP30L, H3C7, H4C4, IFNA7, H2AC25, RAB5A, IGHV3-23, MAPK8, TLR1, RPL10L, VPS4A, SEC11C, NPLOC4, RRBP1, SF3A2, H2BC12, GEMIN2, PYCARD, NUP188, CTNND1, OSTC, ZBP1, XPO1, COL4A3,
ARPC1B, U2AF1, PSMC1, RPS4Y1, CD33, FN1, CRK, TRIM27, POLR2F, KEAP1, RPL28, ALYREF, IGKV1D-33, HNRNPK, RPL13, BST2, EPS15, RPS24, PGK1, AP1M2, TXNL4A, DDX46, OAS2, NCOR1, SERPINE1,
MYO1C, CHMP4A, HLA-B, H2BC11, MAP2K7, ADCY5, SRSF4, TUBB3, ARID4A, IGKV1-12, TXNIP, TUBB8, GRSF1, ADCY3, LAMA4, MED9, PLCG2, TOMM70, AP1S2, SNRPF, UBA52, MLST8, TXNRD1, NUP214, MED7,
HBA2, H3C14, ADCY2, SH3KBP1, RPS11, KPNB1, CALM3, IFNB1, IGLV2-11, VPS39, TBK1, RPS9, SF3B3, COG1, FXYD7, GNG2, YBX1, VPS33B, RPS4X, TUBA8, CREBBP, ITPR2, MNAT1, ZDHHC20, CASP4,
FASN, CHMP3, DPEP1, RPL10, H2AC8, H2BC1, AAAS, LY6E, CHMP2B, NUP43, GTF2E2, PRKG1, APOA1, MAP2K2, RIPK2, PRKACB, FAU, RPS3, PSMD8, EEF2, IGLV1-40, HSPG2, SLC25A5, MED12, CDC5L,
ACTG1, UBE2D2, B2M, H4C11, GNG3, MAP2K3, GNG4, IGKV1-16, GNG11, POLR2I, RPL27, MED16, RPS25, YWHAH, RPS7, FXYD6, GGT5, RPL39L, SEH1L, CDC42, C4B_2, H3C3, PPIL1, SKIC8, GEMIN8,
NACA, RPS17, RANBP1, TRIM25, GGT1, SDC2, RPL23, GEMIN5, COL5A3, WIPF3, BCAP31, CPSF4, ADCY9, DVL3, GNB4, DDX42, FGR, CYFIP2, PLK2, GNAT3, SEM1, GALNT1, GTF2H1, RPL18, IL17RC,
SUN2, CDK7, H2BC5, RPL31, TLR2, IFNAR2, TAL1, ELAVL1, U2AF2, PDCD6IP, CHMP2A, ELOC, ISCU, RPL5, IGKV1-17, COL5A2, RANGAP1, DNAJB11, MTA3, POLR2L, IGHV3-53, PSMB7, PSMD12, FCGR2A, EP300,
KDELR1, SF3A3, CCNT1, DAXX, PROS1, PRPF8, H4C16, IGHV3-13, IGLV1-51, BTF3, SRSF11, NFKB2, WASF3, SRSF7, ELOA, HNRNPR, RCAN3, ELK1, RPL10A, GPC2, ZDHHC3, IGHV3-11, DHX16, MED26, TUBA1C,
PSMA4, PRKAR1A, NOXO1, SKP1, IGLV1-47, COL4A6, SRSF6, CD2BP2, IGKV1D-39, LAMB2, POLR2H, PRMT1, IL1R1, GSK3A, ISY1, RETREG1, GNG7, CD28, MED21, AP1S3, GSK3B, TAF5, ST6GALNAC4, TLR8, ANO2,
RBM22, PDPK1, GTF2H2, MAPK1, DYNLL1, C4BPA, KPNA4, SUGT1, UBE2V1, ACOT2, CSTF3, CAMK2B, TUBB8B, MAN2A1, GNB3, SRRM2, ATP1A3, UBA5, TAF9B, H2AC17, DDX23, PARP1, KPNA2, HSP90AA1, EIF4G3,
SLC25A6, PRKCSH, DHX9, U2SURP, WNT5A, CDC73, IGLV3-25, SPCS2, CLEC4M, IL17F, RPL23A, TUBB6, H2BC4, CSTF2T, EXOC1, NELFE, PSMB6, CHMP4C, SRPK2, ITPR1, NCKAP1L, SUDS3, TUBB, TAF7L, NFKB1,
TUSC3, ACTR2, ZCRB1, RPS27A, GPC5, SEC24C, IRAK2, ST3GAL2, PARP14, H2AC6, IFNA10, LAMC3, SPCS1, POLR2D, GOLGA7, COL5A1, RNASEK, MASP1, CPSF7, ARF1, PALS1, RPS4Y2, H3C8, HNRNPA1, DYNLL2,
CPSF1, GBF1, PRKACA, PSMB5, ANTXR1, IGLV2-8, EPCAM, ATP1B1, SFPQ, PSMC6, SFN, PSMB2, BTK, PSMD6, IGLC3, NELFB, WAS, H3C10, CHD4, CHERP, CXCR4, SNW1, NLRP12, HAVCR1, RB1,
RPL6, UBC, RPS27L, TYK2, TAF6, RPL17, ADORA2B, AP2M1, WIPF2, HNRNPA3, MED22, APOBEC3G, VTA1, MGAT4C, NFKBIB, POLR2A, H4C14, P2RX4, IGHG4, IFNA8, RIPK3, S1PR1, H2AC20, SH3GL3, CYBA,
TAF8, PHF5A, TMPRSS2, RAB7A, DDOST, HNRNPU, ELMO2, TAF1L, TUBB1, NUP37, EGFR, ABI1, SYK, TAF10, STAM2, H2BC13, IRAK1, RPS12, SUPT5H, IL1A, POLR2J, RPS18, VHL, LAMA1, PSIP1,
CHMP5, RPL12, AP1B1, H3C13, ST6GAL1, IL17A, SUGP1, PML, IKBKB, AUP1, HNRNPD, CD3G, IGHV2-5, VPS37C, H2BC6, HMOX1, PSMD7, HCK, MYO9B, HDLBP, PATJ, NOX1, RPL22, HSPA1B, H2BC18,
TAB1, MGAT5, RPL36, CTR9, DAD1, VAV3, PKLR, IGHV3-30, H2BC3, APP, PUF60, YWHAG, DNAJC8, CAMK2A, PPP1CB, ITCH, CD9, EIF4E3, SNF8, DYNC1LI1, PSMD2, TJP1, GNGT1, RCOR1, AXL,
GTF2B, C3AR1, H2BC10, FIP1L1, ACTR3, TUBA1A, ADCY8, ATP1B3, PSMD11
